Relations of Homo sapiens MMP23B in curated interaction databases, through Pathway Commons

MMP23B interacts with GLRX (IntAct/BioGRID) [PMID 21988832]; SRPK2 (BioGRID) [PMID 26167880].